Organism: Candida tropicalis MYA-3404
Source: Gene Ontology annotations
Aspect: biological process
Evidence codes: IEA electronic annotation

Genes annotated directly (2):
- SSY1 (Ssy1p): acts upstream of or within, IEA
- CSH3 (Csh3p): acts upstream of or within, IEA

Further genes annotated to more specific terms (212):
FGR29, MRP2, WAL1, VPS34, POP2, CTRG_02554, ECM4, GLN3, RAS2, VMA7, CST20, HEX3, PEP8, SCH9, POB3, CTRG_04074, CTRG_04096, FGR34, EDC3, SUR7, OCH1, CCT8, DCK2, CTRG_03606, SPT6,
DSE1, FGR39, GUP1, CTRG_03278, UBR1, CTRG_00600, VPS52, GAL4, FGR32, DIP2, GIR2, FGR23, PGA26, CTRG_05586, GPA2, FGR2, FGR41, CHT2, CAT1, RAV2, GPI7, ZCF11, REP1, ADR1, PES1,
RNR1, FGR16, ATG1, CTRG_03079, SOG2, CEK2, SNF5, CTRG_03204, ASH1, SKN7, NOC2, CTRG_02518, BNA4, SPT5, SSK1, FTR1, TSC2, MHP1, STE13, CPP1, HST7, GCN2, MAL2, RTG1, RHB1,
GCN4, SET3, MBF1, CTRG_03141, CAS4, GPR1, TYE7, BRE1, FGR3, RFG1, CBK1, HSL1, CLA4, RDI1, RTG3, GTR1, ECM29, HDA1, TPI1, FGR15, ERG1, IAH1, CDC14, NRG1, RIM101,
ARC40, NDH51, SEF1, TPS2, CTRG_04475, ALO1, CRZ1, CTRG_00217, CEK1, CZF1, VPS41, KRE5, SHE3, CSI2, CTRG_01371, CTRG_04767, TPK2, MP65, ERG5, PMT1, CTRG_03152, CTRG_02770, KAR3, YTM1, BRG1,
FCY2, FGR27, PHHB, VRP1, ERG13, CTRG_05438, PLD1, CSR1, DAC1, CTRG_01933, CTRG_01783, CSC25, CPH1, MNN2, PDC2, KIC1, CDC19, BNI1, STE23, CTRG_05175, PTC8, ARP2, PHO4, ESS1, FCR1,
PSD1, FET33, SNQ2, BCY1, RIM9, NGS1, PIN4, FGR10, KIP4, SHA3, CMP1, CTRG_03139, PDE2, VID27, APM1, BIG1, SNT1, DDR48, FGR12, SNF4, GAL10, FGR47, ASC1, HYM1, BNI4,
SMC5, TOP2, MOB2, AHR1, IPT1, CTRG_02408, CTRG_05447, HGT12, CHO1, CTRG_05102, FAB1, CDC39, RCK2, OLE1, SIN3, TFG1, CDS1, DCK1, KEM1, MEP2, ESC4, CTRG_05905, CTRG_00809, CYR1, RSR1,
UME6, GOA1, PEP7, IRS4, PMT6, MIG1, CTRG_03885, CDC5, ECM25, MYO5, AFT2, RPL16A

GO term: cellular response to nutrient levels
Any process that results in a change in state or activity of a cell (in terms of movement, secretion, enzyme production, gene expression, etc.) as a result of a stimulus reflecting the presence, absence, or concentration of nutrients.
Identifier: GO:0031669
Parent terms: is a response to nutrient levels; is a cellular response to stimulus
Child terms with annotated genes: cellular response to starvation (202); cellular response to nutrient (12); cellular response to nitrogen levels (8)
